Organism: Mus musculus
Source: RegNetwork

Targets (18):
Axin1 Ccnd2 Col4a3 Creb1 Ctnnb1 Ep300 Fgf8 Foxc1 Foxj1 Gata2 Kat5 Ldb1 Lefty2 Nog Nppa Plod1 Tbx20 Wnt3a

Regulator: Pitx2 (paired-like homeodomain transcription factor 2)
